Organism: Homo sapiens
Source: GenCC gene-disease validity submissions

Genes (1):
- GJB2 (gap junction protein beta 2): strong (autosomal dominant, Genomics England PanelApp); definitive (autosomal dominant, G2P) PMID:2956987 PMID:10633135

Disease: ichthyosis, hystrix-like, with hearing loss
Identifier: MONDO:0011245
